KYSE-450
Homo sapiens, Harmonizome dataset GDSC Cell Line Gene Expression Profiles

disease: carcinoma, squamous cell (Cell Line Ontology, CLO_0007134)

Set type: cell line
Association: gene-cell line associations by differential expression of gene across cell lines
Measurement: gene expression by microarray

High expression (228):
MTERF1, APTX, DRG1, HMOX2, MRPL22, COPZ1, MRPS22, WDR74, FIP1L1, QTRT2, AIMP1, SRSF8, NUDT2, PDCD6, GHITM, PFDN6, RUVBL1, MRPL18, PRMT3, EIF5A, MRPL17, MRPS17, PAAF1, CYCS, CCT6A,
NGRN, COQ9, GUF1, FKBPL, GPN2, CCT6B, STK16, MTAP, NDUFA10, DNAJA1, AMD1, IK, ERCC4, RPL26L1, DHODH, KPNA4, TBL1XR1, RANBP2, STOML2, ZBTB11, C1QBP, CHORDC1, PDAP1, RIOX2, TPRKB,
DOLK, PSMC3, EIF2AK2, METTL16, EMC8, KRT13, PCCB, GTPBP4, SDHB, SRSF3, CHCHD2, NOP16, TCP1, MRPS11, ECI1, NIP7, ELP4, POLR2G, MRPL3, PSMB6, CIAPIN1, DHRS7B, LSM8, DUSP11, NELFE,
LRRC59, PSMD11, LIAS, DHX16, WDR12, NAA30, GALK2, SURF2, UBA5, SS18, SEC61G, INTS12, MRPL28, ATP5PD, RPAIN, RPRD1A, LSM5, TIMM23, HMBS, NMD3, RRP9, FAIM, USP39, NDUFV2, NFU1,
ALOX12B, DDX56, IFT57, DERL2, NPL, SEC61B, RAE1, PSMD12, TMX2, PARK7, RBBP8, NIPSNAP2, ORC5, PTPRZ1, DYRK4, PSMG2, SLC4A1AP, CNBP, AP3S2, NDUFS3, KRT15, GTF3C4, AIMP2, MPDU1, TXNL4B,
PQBP1, HSD17B8, BUD31, KRT6B, HSBP1, EDC3, STX4, MRPS7, NRG1, SSBP1, IMMT, RPP40, MRPL19, MRPL40, CEP43, RFC1, CCT7, TTC27, ATF6, LRPPRC, CCT4, COMMD9, NOL9, TP63, SDHD,
RRS1, ATP5IF1, LANCL2, DSG3, KRT5, CCNH, DNAJA2, RPE, PRPF6, AHR, SART1, MTIF2, LRRFIP2, HDDC2, RSF1, B9D1, IRX4, NUTF2, NT5C, DUSP12, MRPS18B, CPSF4, PPP1CB, NME1, RBX1,
SULT1E1, NRBF2, PRPF38B, SENP2, TACO1, CNPY2, COQ4, MFN1, AASDHPPT, ATP12A, CEP57, CPSF6, MYNN, YARS2, GRPEL1, PTGES3, EBNA1BP2, ATG3, PISD, MRPS16, AP1G1, SUPT4H1, MED17, TFG, FOCAD,
GLUD2, MRPL49, ANKHD1, MCCC1, GLE1, MEF2A, INVS, MRPL11, DBR1, PSMA1, TAF12, IDH3A, UBE2N, TOMM34, CHIC2, VAPB, AKAP9, PRDM13, ZFAND1, MRM3, MOB1A, PDP1, RPUSD2, GLRX3, PSMA4,
PNPO, SCGB1A1, DSC3

Low expression (303):
FAM50A, AFF2, CYRIB, CACNB1, CLEC4A, TCP11, PHF1, TGOLN2, MATN3, IL7, TBC1D2B, GRIK5, MSMO1, LGALS14, RHBDF2, SORBS2, ZXDB, BCL2L11, GRM4, OR7C1, ZNF415, OR10H3, ST8SIA1, STMN2, GAB1,
AOX1, CFAP45, BPGM, KCNJ9, FBXO40, OLFML3, UPK3B, TMEM92, TOB2, FCHO1, ATP1A3, DDO, TBX19, IBSP, EPHB6, KCNQ1DN, ME2, RGS1, TAS2R9, CUL4B, TYK2, PNKP, DIXDC1, ULK1, KCNK7,
ARID3B, TLR4, GUCA2B, NDST2, SLC22A7, RIC3, ZRSR2P1, FUT7, BLTP1, DCPS, SLAMF7, SKIL, TRPM4, RPA4, FTL, NPY, CBR4, ASAP1-IT1, CTBP1, RORB, FABP7, EPS15L1, B3GALT1, SYNGR4, SLC4A2,
NANOG, GLCE, LOXL2, CACNA2D3, FOXF1, APOBEC3F, GABRA2, MMP7, CYP4A11, SPTA1, SLC16A8, TEX13A, PTPRC, PLSCR2, PMP2, CCNG2, IL3, IFFO1, OR10C1, HTATSF1, NEMF, SLC5A7, POU3F3, CNN1, CNGA3,
RNASE1, DNAJC15, BMPER, KIF5A, CLCF1, DAPK2, GAR1, TM2D1, GSC2, ANGPT2, KANK3, SIM1, HR, MAGEA4, PPP1R16B, MED14, DDR2, BRD9, MAPKBP1, IDS, PDGFRB, MTM1, ZMIZ1, ETFDH, RAB8A,
CYTH2, ZDHHC18, REM1, WSB1, MAP1S, SLC2A4, SEZ6L, HPCA, CALY, MUC5AC, RIBC2, TNFSF14, CYB5R3, GON4L, ABCA8, GJA5, SPON2, GZMH, TAS2R8, C4BPB, TNFAIP2, HAO1, IFNB1, CDHR5, SLC13A4,
CD2, PTAFR, BRINP2, SEC14L4, OGN, MAPK4, CXXC1, ABCB4, TRPV4, ANXA9, FSCN2, RNF24, LIPE, RUFY2, ZNF446, PIAS3, DGKI, CALR, KIR3DL2, COPG2, CD79A, USP9X, CCL18, CLCA3P, RDH8,
PROX1, CCIN, TFAP4, DNAH2, IL18RAP, KLRB1, CARD9, KIR2DS1, EPS15, MAP3K8, SUN2, PTGIS, CYP27A1, MAP1A, CD1C, AGFG2, GDI1, CALM1, CRYBB3, CAND2, MEPE, RGS12, S1PR2, HNF1A, RHOF,
PECAM1, SAG, ITK, ZNF611, OTUD4, CYP2E1, CD72, INPP5F, VTN, PRAF2, RAD21, OR2J3, ENPP1, IFNA4, HMGXB4, ADAM19, MSTN, APOL6, LOC440895, SARM1, NCSTN, SSTR1, PIP5K1C, SP2, BRINP3,
TIMP2, IL4R, MYT1, KLC1, BICRA, NCAPD3, DRD4, FARP2, SIPA1, HOXB8, SPP1, SPAG6, TP53I11, MEP1B, UBE3B, NTNG1, GRAP2, EI24, TRIM9, SELE, ARHGAP17, PGAP3, CHIA, PZP, TACR2,
NES, CSF3, UBQLN2, CARD8, DOP1B, RPS6KA5, COL18A1, NAP1L1, HOXB5, FAM30A, ACLY, USP2, YLPM1, SERPINB9, QPCT, FN3K, PER1, CASP6, OR10H2, KDM8, DPYSL2, CNGA1, PIK3C2B, SCGB2A1, SCG3,
LIMD2, MMP15, MELTF, ZNF236, NAV3, PDE4DIP, GNAI2, ZC3H12A, ARHGAP25, DND1, PWP1, HRH1, TEX11, QSOX1, ELAC1, ADARB2, LMBR1L, MKNK2, UMOD, PLCXD1, OR3A1, AFF3, CD79B, TUBA4B, PKM,
TRAPPC12, PDE4A, CBLIF
